Organism: Caenorhabditis elegans
Source: Alliance of Genome Resources disease annotations
Evidence codes: IEA electronic annotation

Associated genes (143):
- abt-2 (ABC transporter domain-containing protein): implicated via orthology, IEA based on ABCA1 (Hsa)
- ace-1 (Acetylcholinesterase 1): implicated via orthology, IEA based on BCHE (Hsa)
- ace-2 (Carboxylic ester hydrolase): implicated via orthology, IEA based on BCHE (Hsa)
- acn-1 (Inactive angiotensin-converting enzyme-related protein): implicated via orthology, IEA based on ACE (Hsa)
- ampd-1 (AMP deaminase): implicated via orthology, IEA based on AMPD1 (Hsa)
- anmt-1 (Nicotinamide N-methyltransferase): marker via orthology, IEA based on NNMT (Hsa)
- anmt-3 (Nicotinamide N-methyltransferase-like): marker via orthology, IEA based on NNMT (Hsa)
- aph-1 (Gamma-secretase subunit aph-1): implicated via orthology, IEA based on APH1B (Hsa)
- atgl-1 (PNPLA domain-containing protein;Patatin-like phospholipase domain-containing protein atgl-1): implicated via orthology, IEA based on PNPLA3 (Hsa)
- cbs-1 (Cystathionine beta-synthase cbs-1): implicated via orthology, IEA based on CBS (Hsa)
- cbs-2 (Putative cystathionine beta-synthase cbs-2): implicated via orthology, IEA based on CBS (Hsa)
- chil-11 (GH18 domain-containing protein): marker via orthology, IEA based on CHI3L1 (Hsa)
- chil-13 (GH18 domain-containing protein): marker via orthology, IEA based on CHI3L1 (Hsa)
- chil-15 (GH18 domain-containing protein): marker via orthology, IEA based on CHI3L1 (Hsa)
- chil-17 (GH18 domain-containing protein): marker via orthology, IEA based on CHI3L1 (Hsa)
- chil-18 (GH18 domain-containing protein): marker via orthology, IEA based on CHI3L1 (Hsa)
- chil-2 (GH18 domain-containing protein): marker via orthology, IEA based on CHI3L1 (Hsa)
- chil-23 (GH18 domain-containing protein): marker via orthology, IEA based on CHI3L1 (Hsa)
- chil-24 (GH18 domain-containing protein): marker via orthology, IEA based on CHI3L1 (Hsa)
- chil-8 (GH18 domain-containing protein): marker via orthology, IEA based on CHI3L1 (Hsa)
- cht-1 (putative endochitinase): marker via orthology, IEA based on CHI3L1 (Hsa)
- cpi-1 (Cystatin cpi-1): marker via orthology, IEA based on CST3 (Hsa)
- cpi-2 (Cystatin cpi-2): marker via orthology, IEA based on CST3 (Hsa)
- cubn-1 (Cubilin homolog): implicated via orthology, IEA based on CUBN (Hsa)
- cyp-23A1 (CYtochrome P450 family): implicated via orthology, IEA based on CYP2R1 (Hsa)
- cyp-33A1 (CYtochrome P450 family): implicated via orthology, IEA based on CYP2R1 (Hsa)
- cyp-33B1 (CYtochrome P450 family): implicated via orthology, IEA based on CYP2R1 (Hsa)
- cyp-33C1 (CYtochrome P450 family): implicated via orthology, IEA based on CYP2R1 (Hsa)
- cyp-33C11 (CYtochrome P450 family): implicated via orthology, IEA based on CYP2R1 (Hsa)
- cyp-33C12 (CYtochrome P450 family): implicated via orthology, IEA based on CYP2R1 (Hsa)
- cyp-33C2 (CYtochrome P450 family): implicated via orthology, IEA based on CYP2R1 (Hsa)
- cyp-33C3 (CYtochrome P450 family): implicated via orthology, IEA based on CYP2R1 (Hsa)
- cyp-33C4 (CYtochrome P450 family): implicated via orthology, IEA based on CYP2R1 (Hsa)
- cyp-33C5 (CYtochrome P450 family): implicated via orthology, IEA based on CYP2R1 (Hsa)
- cyp-33C6 (CYtochrome P450 family): implicated via orthology, IEA based on CYP2R1 (Hsa)
- cyp-33C7 (CYtochrome P450 family): implicated via orthology, IEA based on CYP2R1 (Hsa)
- cyp-33C8 (CYtochrome P450 family): implicated via orthology, IEA based on CYP2R1 (Hsa)
- cyp-33C9 (CYtochrome P450 family): implicated via orthology, IEA based on CYP2R1 (Hsa)
- cyp-33D1 (CYtochrome P450 family): implicated via orthology, IEA based on CYP2R1 (Hsa)
- cyp-33D3 (CYtochrome P450 family): implicated via orthology, IEA based on CYP2R1 (Hsa)
- cyp-33E1 (CYtochrome P450 family): implicated via orthology, IEA based on CYP2R1 (Hsa)
- cyp-33E2 (CYtochrome P450 family): implicated via orthology, IEA based on CYP2R1 (Hsa)
- cyp-34A1 (CYtochrome P450 family): implicated via orthology, IEA based on CYP2R1 (Hsa)
- cyp-34A10 (CYtochrome P450 family): implicated via orthology, IEA based on CYP2R1 (Hsa)
- cyp-34A2 (CYtochrome P450 family): implicated via orthology, IEA based on CYP2R1 (Hsa)
- cyp-34A5 (CYtochrome P450 family): implicated via orthology, IEA based on CYP2R1 (Hsa)
- cyp-34A6 (CYtochrome P450 family): implicated via orthology, IEA based on CYP2R1 (Hsa)
- cyp-34A7 (CYtochrome P450 family): implicated via orthology, IEA based on CYP2R1 (Hsa)
- cyp-34A8 (CYtochrome P450 family): implicated via orthology, IEA based on CYP2R1 (Hsa)
- cyp-34A9 (CYtochrome P450 family): implicated via orthology, IEA based on CYP2R1 (Hsa)
- cyp-35A1 (CYtochrome P450 family): implicated via orthology, IEA based on CYP2R1 (Hsa)
- cyp-35A2 (CYtochrome P450 family): implicated via orthology, IEA based on CYP2R1 (Hsa)
- cyp-35A3 (CYtochrome P450 family): implicated via orthology, IEA based on CYP2R1 (Hsa)
- cyp-35A4 (CYtochrome P450 family): implicated via orthology, IEA based on CYP2R1 (Hsa)
- cyp-35A5 (CYtochrome P450 family): implicated via orthology, IEA based on CYP2R1 (Hsa)
- cyp-35B1 (CYtochrome P450 family): implicated via orthology, IEA based on CYP2R1 (Hsa)
- cyp-35B2 (CYtochrome P450 family): implicated via orthology, IEA based on CYP2R1 (Hsa)
- cyp-35B3 (CYtochrome P450 family): implicated via orthology, IEA based on CYP2R1 (Hsa)
- cyp-35C1 (CYtochrome P450 family): implicated via orthology, IEA based on CYP2R1 (Hsa)
- cyp-35D1 (putative cytochrome P450 cyp-35D1): implicated via orthology, IEA based on CYP2R1 (Hsa)
- cyp-36A1 (putative cytochrome P450 CYP36A1): implicated via orthology, IEA based on CYP2R1 (Hsa)
- dach-1 (CYtochrome P450 family): implicated via orthology, IEA based on CYP2R1 (Hsa)
- daf-12 (Nuclear hormone receptor HR3;Nuclear hormone receptor family member daf-12): implicated via orthology, IEA based on VDR (Hsa)
- egl-21 (Carboxypeptidase E): implicated via orthology, IEA based on CPE (Hsa)
- fdgt-1 (Facilitated glucose transporter protein 1): marker via orthology, IEA based on SLC2A4 (Hsa)
- gap-2 (Ras GTPase-activating protein gap-2): implicated via orthology, IEA based on DAB2IP (Hsa)
- gldi-2 (EGF-like domain-containing protein): implicated via orthology, IEA based on LRP8 (Hsa); IEA based on LDLR (Hsa), LRP8 (Hsa)
- gpx-3 (Glutathione peroxidase 3): implicated via orthology, IEA based on GPX1 (Hsa) | marker via orthology, IEA based on GPX1 (Hsa), GPX3 (Hsa)
- gpx-4 (Glutathione peroxidase): marker via orthology, IEA based on GPX3 (Hsa)
- gpx-5 (Glutathione peroxidase): marker via orthology, IEA based on GPX3 (Hsa)
- gsr-1 (Glutathione reductase, mitochondrial): marker via orthology, IEA based on GSR (Hsa)
- gst-10 (Glutathione S-transferase P 10;glutathione transferase): implicated via orthology, IEA based on GSTM1 (Hsa)
- gst-23 (Glutathione S-transferase): implicated via orthology, IEA based on GSTM1 (Hsa)
- hlh-10 (Helix-loop-helix protein 10): implicated via orthology, IEA based on TCF21 (Hsa)
- hmgr-1 (3-hydroxy-3-methylglutaryl coenzyme A reductase): implicated via orthology, IEA based on HMGCR (Hsa)
- hrpk-1 (Heterogeneous nuclear ribonucleoprotein K homolog): implicated via orthology, IEA based on HNRNPK (Hsa)
- hsp-60 (Chaperonin homolog Hsp-60, mitochondrial;Heat shock protein 60): implicated via orthology, IEA based on HSPD1 (Hsa)
- hxk-1 (Phosphotransferase): implicated via orthology, IEA based on GCK (Hsa)
- hxk-3 (Phosphotransferase): implicated via orthology, IEA based on GCK (Hsa)
- igdb-2 (Ig-like and fibronectin type-III domain-containing protein 2): marker via orthology, IEA based on TTN (Hsa)
- irk-3 (IRK_C domain-containing protein;Inward rectifier potassium channel C-terminal domain-containing protein): implicated via orthology, IEA based on Kcnj8 (Mmu)
- K03B8.6 (uncharacterized protein): marker via orthology, IEA based on Mmp9 (Rno) | implicated via orthology, IEA based on MMP9 (Hsa)
- K08B4.7 (Cystatin): marker via orthology, IEA based on CST3 (Hsa)
- klo-1 (Glycoside hydrolase family 1 protein): implicated via orthology, IEA based on KL (Hsa)
- klo-2 (Glycoside hydrolase family 1 protein): implicated via orthology, IEA based on KL (Hsa)
- let-756 (Protein let-756): marker via orthology, IEA based on FGF2 (Hsa)
- mboa-1 (O-acyltransferase): implicated via orthology, IEA based on SOAT2 (Hsa)
- mec-6 (Mechanosensory abnormality protein 6): implicated via orthology, IEA based on PON2 (Hsa); IEA based on PON1 (Hsa)
- mml-1 (BHLH domain-containing protein;Protein WBSCR14 homolog): implicated via orthology, IEA based on MLXIPL (Hsa)
- mrp-1 (ABC-type glutathione-S-conjugate transporter): implicated via orthology, IEA based on ABCC6 (Hsa)
- mthf-1 (putative methylenetetrahydrofolate reductase (NADPH)): implicated via orthology, IEA based on MTHFR (Hsa)
- nas-39 (Zinc metalloproteinase nas-39): implicated via orthology, IEA based on TLL1 (Hsa)
- nep-1 (Neprilysin-1): implicated via orthology, IEA based on ECE1 (Hsa)
- nep-10 (NEPrilysin metallopeptidase family): implicated via orthology, IEA based on ECE1 (Hsa)
- nep-11 (Neprilysin-11): implicated via orthology, IEA based on ECE1 (Hsa)
- nep-13 (NEPrilysin metallopeptidase family): implicated via orthology, IEA based on ECE1 (Hsa)
- nep-23 (NEPrilysin metallopeptidase family): implicated via orthology, IEA based on ECE1 (Hsa)
- nep-3 (NEPrilysin metallopeptidase family): implicated via orthology, IEA based on ECE1 (Hsa)
- nep-6 (NEPrilysin metallopeptidase family): implicated via orthology, IEA based on ECE1 (Hsa)
- nep-8 (Peptidase M13 C-terminal domain-containing protein;Peptidase_M13 domain-containing protein): implicated via orthology, IEA based on ECE1 (Hsa)
- nhr-114 (Nuclear hormone receptor 114): marker via orthology, IEA based on NR1H3 (Hsa)
- nhr-2 (Nuclear hormone receptor family member nhr-2): implicated via orthology, IEA based on PPARA (Hsa)
- nhr-208 (Nuclear Hormone Receptor family): marker via orthology, IEA based on NR1H3 (Hsa)
- nhr-23 (Nuclear hormone receptor family member nhr-23): marker via orthology, IEA based on RORA (Hsa)
- nhr-48 (Nuclear hormone receptor family member nhr-48;Nuclear receptor domain-containing protein): implicated via orthology, IEA based on VDR (Hsa)
- paf-1 (1-alkyl-2-acetylglycerophosphocholine esterase): implicated via orthology, IEA based on PLA2G7 (Hsa) | marker via orthology, IEA based on PLA2G7 (Hsa)
- paf-2 (Platelet-activating factor acetylhydrolase homolog 2): implicated via orthology, IEA based on PLA2G7 (Hsa) | marker via orthology, IEA based on PLA2G7 (Hsa)
- phac-1 (Phosphatase and actin regulator 2): implicated via orthology, IEA based on PHACTR1 (Hsa)
- poml-1 (PON (paraoxonase) and MEC-6 Like): implicated via orthology, IEA based on PON2 (Hsa)
- poml-2 (Arylesterase): implicated via orthology, IEA based on PON1 (Hsa); IEA based on PON2 (Hsa)
- poml-3 (SMP-30/Gluconolactonase/LRE-like region domain-containing protein): implicated via orthology, IEA based on PON1 (Hsa); IEA based on PON2 (Hsa)
- poml-4 (Arylesterase): implicated via orthology, IEA based on PON1 (Hsa); IEA based on PON2 (Hsa)
- ptp-3 (Tyrosine-protein phosphatase Lar-like;protein-tyrosine-phosphatase): implicated via orthology, IEA based on PTPRD (Hsa)
- ptpn-22 (Protein-tyrosine-phosphatase): implicated via orthology, IEA based on PTPN22 (Hsa)
- R151.1 (Protein kinase domain-containing protein): marker via orthology, IEA based on TEK (Hsa)
- rom-5 (rhomboid protease): implicated via orthology, IEA based on PARL (Hsa)
- sbp-1 (Processed sterol regulatory element binding protein sbp-1): marker via orthology, IEA based on SREBF1 (Hsa); IEA based on SREBF1 (Hsa), SREBF2 (Hsa) | implicated via orthology, IEA based on SREBF1 (Hsa)
- sex-1 (Steroid hormone receptor family member cnr14): marker via orthology, IEA based on PPARG (Hsa)
- sod-1 (Superoxide dismutase): marker via orthology, IEA based on SOD1 (Hsa)
- sod-5 (Superoxide dismutase): marker via orthology, IEA based on SOD1 (Hsa)
- srp-2 (Serpin domain-containing protein): marker via orthology, IEA based on SERPINF2 (Hsa) | implicated via orthology, IEA based on SERPINE1 (Hsa)
- srp-7 (Serpin domain-containing protein): marker via orthology, IEA based on SERPINF2 (Hsa)
- srp-8 (Serpin domain-containing protein): implicated via orthology, IEA based on SERPINE1 (Hsa) | marker via orthology, IEA based on SERPINA1 (Hsa), SERPINF2 (Hsa)
- T09B4.8 (Alanine--glyoxylate aminotransferase 2, mitochondrial): implicated via orthology, IEA based on AGXT2 (Hsa)
- T15B7.1 (Fibrinogen C-terminal domain-containing protein): implicated via orthology, IEA based on FGB (Hsa)
- T22B7.3 (Amidinotransferase): implicated via orthology, IEA based on DDAH1 (Hsa)
- tni-1 (Troponin I 1): marker via orthology, IEA based on TNNI3 (Hsa)
- tni-3 (Troponin I 3): marker via orthology, IEA based on TNNI3 (Hsa)
- tni-4 (Troponin I 4): marker via orthology, IEA based on TNNI3 (Hsa)
- unc-22 (Twitchin;non-specific serine/threonine protein kinase): marker via orthology, IEA based on TTN (Hsa)
- unc-27 (Troponin I 2): marker via orthology, IEA based on TNNI3 (Hsa)
- unc-73 (CRAL-TRIO domain-containing protein;DH domain-containing protein;Rho guanine nucleotide exchange factor 26;Triple functional domain protein): implicated via orthology, IEA based on KALRN (Hsa)
- W01C8.5 (DM13 domain-containing protein): marker via orthology, IEA based on THBD (Hsa)
- wrn-1 (ATP-dependent helicase wrn-1): implicated via orthology, IEA based on WRN (Hsa)
- xpd-1 (General transcription and DNA repair factor IIH helicase subunit XPD): implicated via orthology, IEA based on ERCC2 (Hsa)
- xpg-1 (XPG (Xeroderma Pigmentosum group G) DNA repair gene homolog): marker via orthology, IEA based on ERCC5 (Hsa)
- Y105C5A.24 (Protein kinase domain-containing protein): marker via orthology, IEA based on MAP3K7 (Hsa)
- Y94H6A.7 (Low molecular weight phosphotyrosine protein phosphatase): implicated via orthology, IEA based on ACP1 (Hsa)
- ZK484.7 (Protein-tyrosine phosphatase): implicated via orthology, IEA based on PTPN1 (Hsa)
- zmp-2 (Matrix metalloproteinase-B): marker via orthology, IEA based on Mmp9 (Rno)
- zmp-3 (Matrix metalloproteinase-C): marker via orthology, IEA based on Mmp9 (Rno)
- zmp-5 (Peptidase metallopeptidase domain-containing protein): implicated via orthology, IEA based on MMP12 (Hsa); IEA based on MMP1 (Hsa), MMP3 (Hsa); IEA based on MMP1 (Hsa)
- zmp-6 (Peptidase metallopeptidase domain-containing protein): implicated via orthology, IEA based on MMP3 (Hsa)

Further genes annotated to more specific terms (228):
C32F10.8, fis-2, elt-2, asp-18, ntr-2, asp-7, sfrp-1, jmjd-3.2, pgp-6, cpr-4, rga-8, ver-3, F38B2.4, dgn-1, gldi-4, trxr-1, myo-2, ced-3, alh-2, ina-1, pgp-14, add-2, ver-1, ctl-1, dsh-2,
hmg-1.2, lbp-6, cey-1, sod-2, lmp-2, F53E2.2, sqst-2, C54G4.4, eat-3, F40A3.3, mef-2, lrp-2, tag-290, egl-3, npp-9, exo-3, mpk-1, osm-9, let-363, asp-15, lim-7, srp-6, R04A9.7, elt-4, akt-1,
lev-9, tnt-3, myo-5, B0272.3, kin-3, ndub-5, acs-22, fis-1, ctl-3, pgp-5, tbx-7, sma-4, gcy-28, lbp-7, oaz-1, mec-1, cat-2, stg-1, asp-17, ntr-1, lmp-1, F58F12.1, trx-4, dkf-1, ced-9,
lbp-5, ocr-4, akt-2, grd-1, C54D10.10, cpr-2, sqst-3, twk-34, dct-1, utx-1, cpr-8, pgp-8, daf-18, atg-7, F32H5.1, cey-2, lbp-8, sod-3, lec-6, ver-4, clec-150, wrt-7, cya-1, sma-2, Y55F3BR.2,
cki-2, scav-1, lit-1, nex-2, mif-1, dab-1, W07B8.4, mup-2, kcnl-3, mom-5, octr-1, pgp-12, cpr-6, fzo-1, rad-50, sqst-1, cpr-9, gsk-3, skn-1, F26E4.7, npr-24, mlt-11, rsks-1, Y38H6C.8, rho-1,
elt-1, cki-1, cpr-3, C33A11.2, cav-1, sir-2.1, add-1, cat-4, plc-3, mbk-1, cey-4, sdn-1, scav-4, plag-15, mdh-2, twk-21, Y82E9BR.3, unc-54, twk-26, grd-2, ost-1, dkf-2, bir-1, kcnl-1, dgn-2,
F54C8.1, pat-2, gspd-1, unc-68, asp-16, unc-43, ocr-1, gclm-1, jnk-1, hif-1, mls-1, sdhb-1, zag-1, rsp-3, pgp-3, tes-1, bir-2, grd-11, myo-1, daf-1, pgp-2, clec-83, hog-1, scav-6, asp-4,
sknr-1, pgp-4, asp-1, asp-5, sqst-4, tnt-2, bec-1, asp-12, acs-20, twk-22, sma-6, cey-3, emb-9, cpr-5, asp-3, myo-3, irk-2, scav-3, C15C8.4, vab-1, daf-2, wrt-4, mig-5, pat-3, gsnl-1,
nsy-1, twk-33, lgg-2, alh-1, kcnl-4, scav-5, npr-8, cpr-1, pgp-7, ncam-1, pgp-9, egl-9, cts-1, tbx-2, kin-10, vdac-1, let-23, twk-45, gcs-1, daf-4, pas-1, ctl-2, lec-1, pgp-1, trx-1,
tnt-4, ensh-1, lec-3

Disease: coronary artery disease
An artery disease that is characterized by plaque building up along the inner walls of the arteries of the heart resulting in a narrowing of the arteries and a reduced blood supply to the cardiac muscles.
Identifier: DOID:3393
Synonyms: coronary arteriosclerosis; Coronary Artery Diseases; CORONARY ARTERY DISORDER; Coronary Atherosclerosis; Ischemic Heart Disease; myocardial ischemia
Parent terms: is a artery disease; is a arteriosclerosis; is a Coronary Disease
Child terms with annotated genes: coronary stenosis (49); myocardial infarction (316); intermediate coronary syndrome (12)
